Organism: Mus musculus
Source: Gene Ontology annotations
Aspect: biological process
Evidence codes: IBA biological aspect of ancestor; IEA electronic annotation; IMP mutant phenotype; ISO sequence orthology; ISS sequence or structural similarity

Genes annotated directly (9):
- Atrx (ATRX, chromatin remodeler): involved in, IEA
- Cenpv (centromere protein V): involved in, IBA; IEA; ISO; ISS PMID:18772885
- Fshr (follicle stimulating hormone receptor): acts upstream of or within, IMP PMID:14680821
- Ino80b (INO80 complex subunit B): involved in, ISO
- Ino80e (INO80 complex subunit E): involved in, ISO
- Mcrs1 (microspherule protein 1): involved in, ISO
- Uchl5 (ubiquitin carboxyl-terminal esterase L5): involved in, IBA; ISO
- Wapl (WAPL cohesin release factor): involved in, IEA
- Wdhd1 (WD repeat and HMG-box DNA binding protein 1): acts upstream of or within, IMP PMID:21266480

Genes annotated directly: involved in, IEA; ISO (11):
- Actl6a (actin-like 6A)
- Actr5 (ARP5 actin-related protein 5)
- Actr8 (ARP8 actin-related protein 8)
- Ino80 (INO80 complex subunit)
- Ino80c (INO80 complex subunit C)
- Ino80d (INO80 complex subunit D)
- Nfrkb (nuclear factor related to kappa B binding protein)
- Ruvbl1 (RuvB-like AAA ATPase 1)
- Ruvbl2 (RuvB-like AAA ATPase 2)
- Tfpt (TCF3 (E2A) fusion partner)
- Yy1 (YY1 transcription factor)

Further genes annotated to more specific terms (221):
Becn1, Cul3, Smg6, Map2k7, Arid2, Knl1, Bub3, Slx4, Riok2, Birc5, Ska3, Gnl3l, Smg1, Sgo2a, Tent4b, Fen1, Anapc4, Src, Ska1, Smarca4, Ncapd2, Mos, Xrcc5, Kat5, Ttk,
Cdca8, Cdc16, Anapc5, Smc4, Hnrnpa1, Cenpe, Smarcd1, Cct5, Usp44, Terc, Nat10, Rnf4, Axin2, Lcmt1, Smarcd2, Spdl1, Pml, Apc, Dcp2, Ylpm1, Smarcc1, Mapk15, Mad2l1, Dpf3, Kat2b,
Khdc3, Recql4, Slf2, Cdc23, Zwint, Slx1b, Ercc4, Smc2, Bcl7b, Cdk2, Chfr, Cct2, 1810009A15Rik, Ddx11, Smarca5, Dusp1, Nbn, Dpf2, Pif1, Lig4, Smg5, Klhl22, Hecw2, Naf1, Cct6a,
Bub1b, Prap1, Numa1, Prkcq, Brd7, Cct3, Smarcc2, Psmg2, Gen1, Bcl7a, Trappc12, Ncapd3, Anapc15, Acd, Parn, Cdc27, Arhgap33os, Aurkb, Wrap53, Hnrnpu, Ik, Hdac8, Mapkapk5, Plk1, Mapk1,
Tpr, Mad1l1, Cdc20, Zw10, Slf1, Actl6b, Fbxo4, Ncaph, Tex14, Ccnb1, Ncapg, Cct8, Cdk1, Trir, Nuf2, Anapc1, Rb1, Pot1b, Cdc6, Upf1, Ctnnb1, Tinf2, Terf1, Ctps1, Tcp1,
Tal1, Nabp2, Exosc10, Mad2l1bp, Anapc7, Ten1, Fbxo5, Senp6, Ankrd66, Pkib, Ube2c, Nek6, Sirt1, Pot1a, Dhx36, Bub1, Prpf4b, Dkc1, Bcl7c, Terf2ip, Dpf1, Cdk5rap2, Parp1, Rtel1, Wnt3a,
Tnks2, Myc, Incenp, Terf2, Ercc1, Baz1b, Atr, Smc5, Sirt6, Gch1, Rad50, Rmi2, Nek2, Kntc1, Phf10, Hnrnpa2b1, Mcph1, Ppp1r10, Atm, Cit, Setmar, Arid1a, Pbrm1, Klf4, Anapc2,
Smarcb1, Trip13, Cct7, Tnks, Smarce1, Stn1, Actb, Smarca2, Ndc80, Rad21, Cct4, Ncapg2, Shcbp1l, Tacc3, Gnl3, Ncaph2, Hnrnpd, Ctc1, Smarcd3, Potefam3a, Spc24, Zfp207, Dync1li1, Ep300, Anapc11,
Macroh2a1, Pnkp, Nvl, Trp53, Lmna, Spc25, Pinx1, Naa10, Nsmce2, Mre11a, Mapk3, Map3k4, Redic1, Haspin, Ptges3, Nek7, Cep192, Sfpq, Ube2u, Xrcc3, Zwilch

GO term: regulation of chromosome organization
Any process that modulates the frequency, rate or extent of a process involved in the formation, arrangement of constituent parts, or disassembly of a chromosome.
Identifier: GO:0033044
Synonyms: regulation of chromosome organisation
Parent terms: is a regulation of organelle organization
Regulates: regulates chromosome organization
Child terms with annotated genes: regulation of sister chromatid cohesion (20); regulation of telomere maintenance (100); regulation of sister chromatid segregation (106); regulation of chromosome condensation (15); regulation of synaptonemal complex assembly (1); regulation of kinetochore assembly (3); negative regulation of chromosome organization (79); positive regulation of chromosome organization (111)
